Organism: Homo sapiens
Source: Enrichr library Azimuth 2023
Set type: marker genes of a cell type
Resource: https://azimuth.hubmapconsortium.org/

Genes (9):
CARMN CCN4 COL25A1 DAAM2 ITGA8 PDGFRB PIEZO2 PRR16 ROBO1

Set: Kidney-L3-Mesangial
